Gene list: 12782598-Table1
Species: Homo sapiens
Database: Harmonizome dataset GeneSigDB Published Gene Signatures
Study: PMID:12782598
Link: http://genesigdb.org/genesigdb/signaturedetail.jsp?signatureId=12782598-Table1
Set type: PubMedID
Association: gene-PubMedID associations by PubMedID of publication reporting gene signature
Measurement: association by data aggregation

Genes (76):
- ADGRG2 (adhesion G protein-coupled receptor G2)
- ALDH1A1 (aldehyde dehydrogenase 1 family member A1)
- ALDH3A2 (aldehyde dehydrogenase 3 family member A2)
- APOD (apolipoprotein D)
- BAMBI (BMP and activin membrane bound inhibitor)
- BCL2 (BCL2 apoptosis regulator)
- BMP4 (bone morphogenetic protein 4)
- CCND1 (cyclin D1)
- CD44 (CD44 molecule (IN blood group))
- CEACAM1 (CEA cell adhesion molecule 1)
- CNN2 (calponin 2)
- CRAT (carnitine O-acetyltransferase)
- CRYBG1 (crystallin beta-gamma domain containing 1)
- CST1 (cystatin SN)
- CTNNA2 (catenin alpha 2)
- CTNND2 (catenin delta 2)
- CTSH (cathepsin H)
- CYP24A1 (cytochrome P450 family 24 subfamily A member 1)
- DBH (dopamine beta-hydroxylase)
- DCTN1 (dynactin subunit 1)
- DDX17 (DEAD-box helicase 17)
- DEFA5 (defensin alpha 5)
- DIO2 (iodothyronine deiodinase 2)
- DPEP1 (dipeptidase 1)
- ECM1 (extracellular matrix protein 1)
- EDN3 (endothelin 3)
- ENTREP1 (endosomal transmembrane epsin interactor 1)
- EPHB3 (EPH receptor B3)
- F13A1 (coagulation factor XIII A chain)
- FGF9 (fibroblast growth factor 9)
- GAD1 (glutamate decarboxylase 1)
- GPX2 (glutathione peroxidase 2)
- HSD17B2 (hydroxysteroid 17-beta dehydrogenase 2)
- HTRA1 (HtrA serine peptidase 1)
- ID3 (inhibitor of DNA binding 3)
- IDO1 (indoleamine 2,3-dioxygenase 1)
- IFITM1 (interferon induced transmembrane protein 1)
- IHH (Indian hedgehog signaling molecule)
- IL1R1 (interleukin 1 receptor type 1)
- INHBB (inhibin subunit beta B)
- IRS1 (insulin receptor substrate 1)
- ITGA1 (integrin subunit alpha 1)
- KLK2 (kallikrein related peptidase 2)
- KLK3 (kallikrein related peptidase 3)
- KRT5 (keratin 5)
- LGALS3 (galectin 3)
- LMO2 (LIM domain only 2)
- MME (membrane metalloendopeptidase)
- MMP2 (matrix metallopeptidase 2)
- MMP7 (matrix metallopeptidase 7)
- MSX2 (msh homeobox 2)
- MT1X (metallothionein 1X)
- MUC6 (mucin 6, oligomeric mucus/gel-forming (gene/pseudogene))
- PCCA (propionyl-CoA carboxylase subunit alpha)
- PCSK6 (proprotein convertase subtilisin/kexin type 6)
- PLS3 (plastin 3)
- PTCH1 (patched 1)
- QPCT (glutaminyl-peptide cyclotransferase)
- RCN1 (reticulocalbin 1)
- SAA2 (serum amyloid A2)
- SCGB2A2 (secretoglobin family 2A member 2)
- SEMA3C (semaphorin 3C)
- SERPINA1 (serpin family A member 1)
- SERPINA3 (serpin family A member 3)
- SERPINA5 (serpin family A member 5)
- SFN (stratifin)
- SLC1A5 (solute carrier family 1 member 5)
- SLC26A2 (solute carrier family 26 member 2)
- SLC6A2 (solute carrier family 6 member 2)
- SPAG11B (sperm associated antigen 11B)
- TOB2 (transducer of ERBB2, 2)
- TSC22D1 (TSC22 domain family member 1)
- TSPAN8 (tetraspanin 8)
- TTC9 (tetratricopeptide repeat domain 9)
- UGCG (UDP-glucose ceramide glucosyltransferase)
- WIPF2 (WAS/WASL interacting protein family member 2)
